Organism: Homo sapiens
Source: DisGeNET, all sources
Class: Finding

Score 0.1 to 0.3 (9):
- CD3D (CD3 delta subunit of T-cell receptor complex)
- CD3E (CD3 epsilon subunit of T-cell receptor complex)
- CD247 (CD247 molecule)
- IL2RG (interleukin 2 receptor subunit gamma)
- IL7R (interleukin 7 receptor)
- PGM3 (phosphoglucomutase 3)
- RAG1 (recombination activating 1)
- RAG2 (recombination activating 2)
- DCLRE1C (DNA cross-link repair 1C)

Disease: Decreased proportion of CD3-positive T cells
UMLS: C4477053
